Organism: Homo sapiens
Source: Harmonizome dataset Reactome Pathways 2024
Set type: pathway
Association: protein-pathway associations from curated pathways
Measurement: association by literature curation

Genes (76):
ZNF136, H2AZ2, H3C15, H2BC26, ZNF317, SUMO2, UBE2I, ZNF649, MTA3, CHD3, H2AC18, H2AC6, H3-3A, H2BC15, CHD4, RBBP4, ZNF547, ZNF765, ZNF30, TRIM28, ZNF418, ZNF680, H2BC9, ZNF354A, H2BC13,
ZNF273, ZNF382, ZNF324, HDAC1, ZNF224, H2AB1, MBD3, ZNF264, ATF7IP, MTA2, H2BC11, HDAC2, ZNF669, H2BC17, H2AJ, H2BC12L, ZNF454, H2AX, H2AC14, H2AC4, ZNF320, ZNF778, H2BC4, ZNF519, ZNF28,
H2BC12, MTA1, GATAD2B, ZNF708, H2BC3, ZNF610, SETDB1, H2BC14, ZNF425, ZNF331, ZNF93, RBBP7, H2AC20, ZNF33A, H3C8, ZNF141, ZNF816, H4C1, H2AC7, H2BC1, H2BC5, GATAD2A, H2BC21, CBX5, ZNF534,
ZNF257

Set: Regulation of endogenous retroelements by KRAB-ZFP proteins
Link: https://reactome.org/PathwayBrowser/#/R-HSA-9843940
